Disease: cataract 10 multiple types
Species: Homo sapiens
Database: Rat Genome Database disease ontology annotations
Description: A cataract that has material basis in heterozygous mutation in the CRYBA1 gene on chromosome 17q11.
Identifier: DOID:0110258
Synonyms: CRYBA1-RELATED DISORDER; CTRCT10
Parent terms: is a autosomal dominant disease; is a cataract
Evidence codes: EXP inferred from experiment; IAGP association of genotype and phenotype; ISO sequence orthology; ISS sequence or structural similarity

Genes annotated directly (1):
- CRYBA1 (crystallin beta A1): EXP from CTD; IAGP from ClinVar; IAGP from OMIM; 7 more
